Short-Rib Thoracic Dysplasia 22 without Polydactyly
Homo sapiens, Rat Genome Database disease ontology annotations

An autosomal recessive disorder characterized by a small thorax with short ribs, resulting in pulmonary hypoplasia and respiratory insufficiency. Caused by homozygous mutation in the FGF4 gene on chromosome 11q13.

Identifier: DOID:9009386
Synonyms: SRTD22
Parent terms: is a asphyxiating thoracic dystrophy; is a dysostosis
Evidence codes: IAGP association of genotype and phenotype

Genes annotated directly (1):
- FGF4 (fibroblast growth factor 4): IAGP from ClinVar; IAGP from OMIM
